Organism: Homo sapiens
Source: Harmonizome dataset Pathway Commons Protein-Protein Interactions
Set type: interacting protein
Association: protein-protein associations from low-throughput or high-throughput protein-protein interaction data
Measurement: association by data aggregation

Genes (455):
ACADM, ACOX1, ACTA2, ACTB, ACTBL2, ACTN1, AGL, AGO1, AGO2, AHCY, AHNAK, AIFM1, ALB, ALDH2, ALDH3A2, ALDH9A1, ALDOC, ALYREF, AMPD1, ANK2, ANXA1, ANXA2, ANXA4, ANXA7, APOBEC3B,
APP, ARF1, ATG3, ATG4B, ATG7, ATP5F1A, ATP5F1B, ATP5F1C, ATP5MG, ATP5PO, BCKDHA, BRIX1, BUB3, C18orf32, C1QBP, CAD, CALML5, CALR, CANX, CAPZB, CARM1, CAT, CBR3, CCT2, CCT3,
CCT4, CCT8, CDC5L, CDK4, CFL1, CIRBP, CLIC1, CLTC, CLTCL1, COXFA4, CPSF6, CRKL, CSTB, CTPS1, CTSA, CTSD, CUL3, CYP2C8, CYP4Z2P, DAZAP1, DCD, DDB1, DDOST, DDX1, DDX17,
DDX21, DDX3X, DDX5, DGAT2L7P, DHX15, DHX30, DHX9, DLAT, DLD, DNAJB1, DNAJC10, DOK1, DSC2, DSG1, DSP, DUT, ECH1, EEF1A1, EEF1A2, EEF1B2, EEF1G, EEF2, EFTUD2, EIF4A1, EIF5A,
EIF5A2, ELAVL1, ENO1, ENO2, EPDR1, EPPK1, EWSR1, EXOSC9, EZR, F7, FAM91A1, FASN, FLCN, FLG2, FLNA, FLNB, FNIP1, FTSJ3, FUS, G3BP1, GABARAP, GABARAPL1, GABARAPL2, GAPDH, GART,
GFAP, GPC6, GRWD1, GSN, GSTP1, GTF2I, GYG1, GYS1, H1-10, H1-2, H2AC4, H2BC13, H2BC21, H4C6, HACD3, HADHA, HADHB, HNRNPA1, HNRNPA2B1, HNRNPA3, HNRNPAB, HNRNPC, HNRNPD, HNRNPDL, HNRNPF,
HNRNPH1, HNRNPH2, HNRNPH3, HNRNPK, HNRNPL, HNRNPM, HNRNPR, HNRNPU, HNRNPUL1, HPRT1, HSD17B10, HSD17B4, HSP90AA1, HSP90AA2P, HSP90AB1, HSP90B1, HSPA1B, HSPA1L, HSPA4, HSPA5, HSPA6, HSPA7, HSPA8, HSPA9, HSPB1,
HSPD1, HSPE1, HSPH1, IGF2BP1, IGF2BP3, IGHG2, IGHM, IGKV1-5, ILF2, ILF3, IMPDH2, IPO5, JUP, KARS1, KBTBD6, KEAP1, KHSRP, KRT1, KRT10, KRT13, KRT14, KRT16, KRT17, KRT2, KRT24,
KRT3, KRT4, KRT5, KRT6A, KRT6B, KRT6C, KRT75, KRT76, KRT77, KRT82, KRT9, KYAT3, LDHA, LETM2, LGALS3BP, LGALS7B, LGMN, LMNA, LSM2, LYAR, MATR3, MCM3, MCM5, MDH2, MIF,
MOV10, MTHFD1, MYBBP1A, MYH9, MYL6, NACA, NAP1L1, NBR1, NCOA7, NEDD4, NEK9, NIF3L1, NIPSNAP1, NIPSNAP2, NME1, NPM1, NSMAF, NUCLEOLIN, NUDT1, NUDT21, NUP210, NUP214, NUP88, NXF1, PABPC1,
PABPC4, PABPN1, PAICS, PCBD1, PCBP1, PCBP2, PDIA3, PDIA6, PFN1, PFN2, PGAM2, PGK1, PHB1, PHGDH, PIP, PKM, PKP1, PLEC, PLOD1, PLOD3, PLS3, POF1B, POLR2A, PPIA, PPP2CA,
PPP2R1A, PPP2R2B, PRDX1, PRDX2, PRDX3, PRDX4, PRDX6, PRKCI, PRKDC, PRMT1, PRMT5, PRPF19, PRPF38B, PRPF39, PRPH, PRRC2C, PSMA6, PSMB1, PSMB2, PSMB5, PSMC3, PTBP1, PWP1, QPCT, RAB15,
RAB1A, RAB33B, RAB3GAP1, RAB7A, RANBP6, RBBP4, RBBP6, RBM14, RBM34, RBM39, RBMXL2, RCBTB1, RCC2, RCN2, RDX, RO60, RPL10A, RPL10L, RPL11, RPL12, RPL13, RPL13A, RPL14, RPL15, RPL18,
RPL19, RPL21, RPL22, RPL23A, RPL24, RPL27, RPL3, RPL30, RPL31, RPL36, RPL4, RPL5, RPL6, RPL7A, RPL8, RPLP0, RPLP1, RPLP2, RPN1, RPS10, RPS13, RPS14, RPS16, RPS17, RPS18,
RPS19, RPS2, RPS20, RPS23, RPS24, RPS3, RPS4X, RPS5, RPS6, RPS7, RPS8, RPS9, RPTN, RSL1D1, RTCB, RUVBL2, S100A11, S100A16, S100A8, S100A9, SAMHD1, SDHA, SDHB, SEC23A, SEC24A,
SEC24B, SEC24C, SERBP1, SERPINB13, SERPINB2, SERPINB3, SERPINB4, SF3B3, SFN, SFPQ, SLC25A3, SLC25A5, SNRNP200, SNRNP70, SNRPB, SNRPC, SNRPD1, SNRPD2, SNRPD3, SNRPE, SNRPG, SPTAN1, SPTBN1, SQSTM1, SRP14,
SRRT, SRSF1, SRSF3, SRSF5, SRSF7, SSB, SSBP1, SSR4, STBD1, SUPT16H, SYNCRIP, TAF15, TAGLN2, TBC1D2B, TCP1, TENM3, TEX10, TF, TFG, TGM1, TIA1, TIAL1, TIMM50, TMED10, TMEM160,
TNRC6B, TOP1, TRA2A, TRAP1, TRIM21, TUBA1C, TUBA4A, TUBB, TUBB1, TUBB4B, TXN, U2AF2, U2SURP, UBA52, UBC, UBL4A, VDAC2, VIM, VTN, WBP2, WDR11, WDR45B, WDR77, XRCC6, XRN2,
YAE1, YTHDC2, YWHAB, YWHAE, YWHAZ

Set: RAB39A
RAB39A, member RAS oncogene family.  (NCBI Entrez Gene Database, 54734)
Link: http://www.ncbi.nlm.nih.gov/gene/54734
